STAT3 (signal transducer and activator of transcription 3)
Homo sapiens, ChEA3 tissue library, endocrine glands

Content: genes co-expressed with the factor in samples of this tissue

Co-expressed genes (300):
PARD3B, SPTBN1, PI4KA, JADE2, IL1R1, FLNB, ZC3H7B, IL6ST, ARHGEF12, MFSD6, SPTAN1, LAMB2, ATP9A, RBL2, PIK3R1, FYCO1, TRAPPC9, TBC1D5, TNRC18, SH3D19, CLEC16A, CTNNA1, CDC42BPB, SCAF11, EFCAB14,
ZZEF1, PATJ, SNX19, TJP2, PRRC2B, CABIN1, MITF, PTPRG, C6orf89, PDXK, DMXL1, WDFY3, TEP1, PALLD, ADD1, PSD4, HIPK3, BLTP1, MYO5B, VWA8, ENPP4, ARHGAP35, PCDHGB3, SEPTIN9, PPFIBP1,
ABLIM1, AFDN, TRAPPC10, PDCD6IP, HERC3, NBR1, ZFYVE9, LRP6, HECTD1, SETBP1, RAI1, SYK, MPDZ, PALM2AKAP2, AOPEP, ITGAV, MTMR3, UNC13B, ITPR2, ADAR, TCF20, TMEM131, CYFIP1, VPS13C, SLAIN1,
SLC12A4, TRAK1, ZDHHC23, TBC1D2B, SVIL, RNF213, GTF2I, RANBP2, CUX1, TOP2B, SPEN, SAP30L, UBR3, RP11-958N24.1, TRIP12, ATRN, CLIP1, MAPK14, RIPK1, IQGAP1, CTDSP2, ARID1B, BMPR2, UTRN, CHD6,
HOOK1, YPEL2, LRBA, KIAA0232, MAP7, ABCA3, ARHGEF11, CD93, PRPF8, MYCBP2, BCR, IL4R, PAFAH1B1, PKD1P1, MYO1D, SPECC1L, SMARCA2, MAP3K2, VPS13D, SOS1, APPL1, PDGFRB, KLF13, TNS1, RXRA,
PHKA1, MYOF, WWC2, CMTM4, TMTC2, MAP3K3, DTX3L, MGAT4A, TSPYL1, ZNF516, FBLN1, TC2N, ANO6, RNF38, TMEM245, RCBTB1, JAG1, DENND11, PCM1, ZMYND11, PAM, CNOT1, TRRAP, ANKS1A, ROCK2,
HIPK1, USP9X, SLC12A7, ARFGEF2, RALGAPA2, SUN1, MEGF8, ZNF664, KIF13A, DENND2D, RHOQ, PBX1, SORT1, PLXNB2, PTPRS, KDM3B, LRRC1, HTT, PCDHGB2, SLIT3, NINL, PEX5, ZNF792, ATP8B1, SLC44A1,
INTS1, GOLGB1, ETS2, ARHGEF5, IQCE, SPG11, AFAP1L2, PIK3R4, TNS3, MYH9, MEF2D, ATXN1, RPS6KA2, SIK2, FBXL3, CREBBP, RAB11FIP3, SATB1, MYO5A, NCKAP1, SMAD4, KCNJ16, SNX29, SH3BGRL2, DUSP22,
GMIP, ATP8A1, UPF1, LRP1, PHF2, TRIM35, AP1G1, IPO8, WDR7, EIF4E3, ZNF41, DAG1, MAP2, TM9SF2, RGP1, NR3C2, TNFRSF19, SUSD6, BCL2L2, PPP4R3B, PPIP5K1, NAGA, CTC-493P15.2, SHTN1, DOCK1,
SNX18, NCF2, EXOC7, KIF1C, KDM4C, MECP2, ATP1A1, NDRG1, AFAP1, CBX7, JAK2, MAF, RALGAPA1, LRP11, ZBTB4, MACF1, LRP10, MEIS3P1, BBS9, PTPN21, IFIH1, CCDC6, NOTCH1, TLN1, ACSS3,
TBC1D1, CDK13, PIKFYVE, GLTPD2, DAB2IP, ALPK1, GBP2, WIPF1, ARHGAP31, RP11-1212A22.1, NEDD9, MBTPS1, ATP2C1, FAM13A, NCOR1, NOTCH3, RALGAPB, PPM1L, EXOC4, NUMA1, NEXMIF, TRANK1, CEP350, TACC1, LARP1,
FCHO2, KANSL1L, SNRNP200, MBP, SUN2, DLG5, DENND1B, FAM8A1, MON2, EXOC6B, ALKBH5, GBP3, MBOAT1, KAT2B, AFF1, HDLBP, MAP3K8, MED28P3, PKD2, EPS15, PLCL1, RNF180, SLC49A4, CFLAR, ATP2A2
